microRNA: mmu-let-7e-5p (part 2 of 2)
Species: Mus musculus
Database: DIANA-TarBase v9

Targets supported by HITS-CLIP, continued:
Msantd4, Msc, Msh2, Msh3, Msh6, Msi1, Msi2, Msl1, Msl2, Msl3, Msmo1, Msn, Msr1, Msrb1, Mss51, Mst1, mt-Co3, mt-Cytb, mt-Nd2, mt-Nd5, Mt1, Mta2, Mta3, Mtarc2, Mtbp,
Mtch1, Mtcl1, Mtcl2, Mtdh, Mterf4, Mtf1, Mtf2, Mtfr1, Mtfr1l, Mtg1, Mthfd1, Mthfr, Mthfsd, Mthfsl, Mtif3, Mtmr1, Mtmr10, Mtmr12, Mtmr14, Mtmr3, Mtmr4, Mtmr7, Mtmr9, Mto1, Mtor,
Mtpn, Mtr, Mtss1, Mttp, Mturn, Mtus1, Mtus2, Mtx2, Muc2, Mug1, Mug2, Mup17, Mup20, Mup3, Mup4, Mvd, Mxd1, Mxd3, Mxd4, Mxi1, Myadm, Myb, Mybbp1a, Myc, Mycbp,
Mycbp2, Mydgf, Myh9, Myl12a, Myl6, Mylip, Mylk, Mynn, Myo10, Myo18a, Myo1b, Myo1c, Myo1e, Myo1f, Myo1g, Myo5a, Myo5b, Myo6, Myo9a, Myo9b, Myof, Myorg, Myrf, Mysm1, N4bp1,
N4bp2, N4bp2l1, N4bp2l2, Naa15, Naa16, Naa20, Naa25, Naa30, Naa35, Naa50, Naa60, Nab1, Nab2, Nabp1, Naca, Nacad, Nacc1, Nadk, Nae1, Naf1, Naglu, Nagpa, Nampt, Nanos1, Nans,
Nap1l1, Nap1l4, Napa, Naprt, Narf, Nars1, Nars2, Nasp, Nat2, Nat8f1, Nat8f4, Natd1, Nav1, Nav2, Nav3, Naxe, Nbas, Nbea, Nbeal1, Nbeal2, Nbn, Nbr1, Ncald, Ncam1, Ncam2,
Ncan, Ncapd2, Ncapg, Ncapg2, Ncaph, Nceh1, Ncf4, Nck1, Nck2, Nckap1, Nckap1l, Ncoa1, Ncoa2, Ncoa3, Ncoa6, Ncoa7, Ncor1, Ncor2, Ncs1, Ncstn, Ndc1, Ndel1, Ndfip1, Ndfip2, Ndor1,
Ndrg1, Ndrg2, Ndrg3, Ndst1, Ndst2, Ndst3, Ndufa10, Ndufa3, Ndufa6, Ndufa9, Ndufaf4, Ndufaf7, Ndufb10, Ndufb2, Ndufb3, Ndufb5, Ndufb7, Ndufb9, Ndufs1, Ndufs2, Ndufs4, Ndufs6, Ndufs7, Ndufs8, Ndufv2,
Ndufv3, Neb, Necab3, Necap1, Necap2, Nectin1, Nectin3, Nectin4, Nedd1, Nedd4, Nedd4l, Nefm, Nek1, Nek2, Nek6, Nek7, Nek9, Nelfa, Nelfb, Nelfe, Nell2, Nemp1, Nemp2, Neo1, Net1,
Neu3, Neurl3, Neurl4, Nf1, Nf2, Nfam1, Nfat5, Nfatc1, Nfatc2, Nfatc2ip, Nfatc3, Nfe2l1, Nfe2l2, Nfia, Nfib, Nfic, Nfix, Nfkb1, Nfkb2, Nfkbia, Nfkbib, Nfkbiz, Nfrkb, Nfx1, Nfxl1,
Nfya, Nfyb, Ngdn, Ngly1, Ngrn, Nherf1, Nhlh2, Nhlrc3, Nhsl2, Niban1, Niban2, Nifk, Nin, Nipa2, Nipal1, Nipbl, Nipsnap1, Nipsnap2, Nipsnap3b, Nisch, Nkap, Nkapd1, Nkiras2, Nkrf, Nktr,
Nlgn1, Nlk, Nlrc3, Nlrc5, Nlrp1b, Nlrp3, Nlrx1, Nmd3, Nme1-nme2, Nme2, Nme4, Nme6, Nmnat1, Nmt1, Nmt2, Nnmt, Nnt, Noc2l, Noc4l, Nol10, Nol12, Nol4l, Nol9, Nono, Nop10,
Nop14, Nop16, Nop56, Nop58, Nop9, Nopchap1, Notch1, Notch2, Nova1, Npas2, Npas4, Npat, Npc1, Npc2, Npepl1, Npepps, Nphp3, Nploc4, Npm1, Npr2, Nptn, Npy, Nr0b2, Nr1d2, Nr2c2,
Nr2f2, Nr3c1, Nr4a1, Nr4a2, Nr4a3, Nr5a2, Nr6a1, Nras, Nrdc, Nrde2, Nrep, Nrf1, Nrip1, Nrm, Nrn1, Nrp1, Nrp2, Nrros, Nrsn1, Nrxn1, Nsd1, Nsd2, Nsd3, Nsf, Nsfl1c,
Nsg2, Nsmaf, Nsmce1, Nsmf, Nsun2, Nsun3, Nsun4, Nsun5, Nsun6, Nt5c2, Nt5dc1, Nt5dc3, Nt5e, Nt5m, Ntm, Ntn1, Ntrk2, Nuak2, Nub1, Nubp1, Nucb1, Nucks1, Nucleolin, Nudcd1, Nudcd3,
Nudt18, Nudt3, Nudt4, Nudt5, Nudt7, Nufip2, Numa1, Nup107, Nup133, Nup153, Nup155, Nup160, Nup188, Nup205, Nup210, Nup214, Nup37, Nup58, Nup62, Nup88, Nup93, Nup98, Nus1, Nusap1, Nxf1,
Nxpe2, Nxt2, Oaf, Oat, Obi1, Ociad1, Ocln, Odr4, Ofd1, Oga, Ogdh, Ogfod2, Ogfr, Ogfrl1, Ogt, Oip5, Oit3, Ola1, Onecut1, Onecut2, Opa1, Oplah, Or5v1b, Or8b53, Orai1,
Orai3, Orc3, Orc4, Orc5, Orc6, Orm1, Orm2, Ormdl1, Ormdl2, Os9, Osbp, Osbpl11, Osbpl1a, Osbpl2, Osbpl3, Osbpl8, Osbpl9, Ostc, Ostf1, Ostm1, Otc, Otub1, Otud1, Otud4, Otud5,
Otud7b, Otx1, Oxa1l, Oxct1, Oxr1, Oxsm, Oxsr1, P2rx4, P2ry10, P2ry10b, P2ry13, P2ry2, P3h4, P4ha1, P4hb, Pa2g4, Pabir2, Pabpc1, Pacs2, Pacsin2, Padi2, Padi3, Pafah1b1, Pafah1b2, Pafah1b3,
Pag1, Pah, Pak2, Pakap, Pald1, Palld, Palmd, Pals1, Pals2, Pam, Pan3, Pank1, Pank2, Pank3, Panx1, Papola, Papolg, Papss2, Paqr3, Paqr4, Paqr7, Paqr8, Paqr9, Pard3, Pard6b,
Parg, Parp1, Parp11, Parp12, Parp14, Parp16, Parp2, Parp4, Parp6, Parp9, Parpbp, Pars2, Parva, Parvb, Parvg, Patj, Patl1, Patz1, Paxbp1, Paxip1, Pbk, Pbrm1, Pbx1, Pbx2, Pbx3,
Pcbd2, Pcbp1, Pcbp2, Pcca, Pccb, Pcdh1, Pcdh10, Pcdh11x, Pcdh19, Pcdh7, Pcdh9, Pcdhac2, Pcdhga1, Pcdhga10, Pcdhga11, Pcdhga12, Pcdhga2, Pcdhga3, Pcdhga4, Pcdhga5, Pcdhga6, Pcdhga7, Pcdhga8, Pcdhga9, Pcdhgb1,
Pcdhgb2, Pcdhgb4, Pcdhgb5, Pcdhgb6, Pcdhgb7, Pcdhgb8, Pcdhgc3, Pcdhgc4, Pcdhgc5, Pced1b, Pcf11, Pcgf3, Pcgf5, Pclaf, Pclo, Pcm1, Pcmt1, Pcmtd1, Pcnt, Pcnx1, Pcnx3, Pcp4l1, Pcsk1n, Pcsk4, Pcsk7,
Pcsk9, Pctp, Pcx, Pcyox1, Pcyt1a, Pcyt2, Pdcd1, Pdcd4, Pdcd6ip, Pdcd7, Pdcl, Pde12, Pde1b, Pde2a, Pde3b, Pde4b, Pde4d, Pde4dip, Pde7a, Pde7b, Pde8a, Pde9a, Pdgfa, Pdgfb, Pdha1,
Pdhb, Pdhx, Pdia3, Pdia4, Pdia6, Pdik1l, Pdk1, Pdk2, Pdlim1, Pdlim5, Pdp1, Pdp2, Pdpk1, Pdpr, Pds5a, Pds5b, Pdss1, Pdxdc1, Pdzd11, Pdzd2, Pdzd8, Pdzk1, Pea15a, Peak1, Pecam1,
Pecr, Pef1, Peg10, Peg3, Peli1, Pemt, Penk, Pepd, Per1, Per3, Pet100, Pex10, Pex11b, Pex13, Pex14, Pex16, Pex19, Pex26, Pex3, Pex5, Pex6, Pfdn2, Pfkfb1, Pfkfb2, Pfkfb3,
Pfkfb4, Pfkl, Pfkm, Pfkp, Pfn1, Pfn2, Pgam5, Pgap1, Pgap2, Pgap3, Pgap6, Pgcka1, Pgd, Pggt1b, Pgk1, Pgls, Pglyrp1, Pgm1, Pgm2, Pgm2l1, Pgp, Pgpep1, Pgrmc1, Pgrmc2, Pgs1,
Phactr1, Phactr2, Phactr4, Phaf1, Phb2, Phc2, Phc3, Phf1, Phf10, Phf11c, Phf13, Phf14, Phf2, Phf20, Phf20l1, Phf21a, Phf3, Phf5a, Phf6, Phf8, Phip, Phka1, Phka2, Phkg2, Phlda1,
Phldb2, Phlpp1, Phlpp2, Phrf1, Phtf1, Phtf2, Phyhd1, Pi4ka, Pi4kb, Pias1, Pias2, Pias4, Pibf1, Picalm, Pidd1, Pierce2, Piezo1, Pif1, Piga, Pigc, Pigg, Pigm, Pign, Pigp, Pigq,
Pigr, Pigs, Pigt, Pigu, Pigv, Pigw, Pik3ap1, Pik3c2a, Pik3c2b, Pik3c3, Pik3ca, Pik3cb, Pik3cd, Pik3cg, Pik3ip1, Pik3r1, Pik3r5, Pikfyve, Pim1, Pim2, Pim3, Pink1, Pip4k2a, Pip4p1, Pip4p2,
Pip5k1a, Pip5k1b, Pip5k1c, Pipox, Pir, Pisd, Pithd1, Pitpna, Pitpnb, Pitpnc1, Pitpnm2, Pitrm1, Pja1, Pja2, Pkd1, Pkib, Pkig, Pkn1, Pkn2, Pkp4, Pla1a, Pla2g12a, Pla2g12b, Pla2g15, Pla2g4a,
Pla2g6, Pla2r1, Plaa, Plaat3, Plag1, Plagl2, Plau, Plbd2, Plcb1, Plcb4, Plcd1, Plce1, Plcg1, Plcg2, Plch2, Plcl1, Plcxd1, Plcxd2, Pld2, Pld3, Plec, Plek, Plekha1, Plekha2, Plekha3,
Plekha5, Plekha6, Plekha8, Plekhb2, Plekhf2, Plekhg3, Plekhg6, Plekhj1, Plekhm1, Plekhm2, Plekhm3, Plekhn1, Plekho1, Plekho2, Plg, Plin3, Plk1, Plk2, Plk3, Plk4, Plod1, Plod2, Plod3, Plp1, Plpbp,
Plpp1, Plpp3, Plpp5, Plppr4, Plrg1, Pls3, Plvap, Plxna1, Plxna2, Plxna4, Plxnb1, Plxnb2, Plxnc1, Plxnd1, Pm20d1, Pmaip1, Pmepa1, Pml, Pmm2, Pmp22, Pmpca, Pmpcb, Pms1, Pms2, Pnisr,
Pnkd, Pnma8b, Pnn, Pnpla2, Pnpla7, Pnpo, Pnrc1, Pnrc2, Poc1a, Pofut1, Pofut2, Pofut4, Pogk, Poglut1, Pogz, Pola1, Pola2, Polb, Pold2, Pold3, Pole, Pole2, Polg, Poli, Polk,
Polm, Polq, Polr1a, Polr1b, Polr1has, Polr2a, Polr2b, Polr2d, Polr2i, Polr3e, Polr3f, Polr3g, Polr3k, Polrmt, Pom121, Pomt1, Pon2, Pop1, Pop4, Por, Pot1b, Pou2af1, Pou2f1, Pou2f2, Pou5f2,
Ppan, Ppara, Ppard, Pparg, Ppargc1a, Ppargc1b, Ppat, Ppfia1, Ppif, Ppig, Ppil1, Ppil4, Ppil6, Ppip5k2, Ppm1a, Ppm1b, Ppm1d, Ppm1e, Ppm1f, Ppm1h, Ppm1k, Ppm1l, Ppme1, Ppp1ca, Ppp1cb,
Ppp1r12a, Ppp1r13b, Ppp1r13l, Ppp1r15a, Ppp1r15b, Ppp1r16b, Ppp1r18, Ppp1r2, Ppp1r3b, Ppp1r7, Ppp2ca, Ppp2r1a, Ppp2r1b, Ppp2r2a, Ppp2r3a, Ppp2r3c, Ppp2r3d, Ppp2r5c, Ppp2r5e, Ppp3ca, Ppp3cb, Ppp3cc, Ppp3r1, Ppp4c, Ppp4r2,
Ppp4r3a, Ppp4r3b, Ppp5c, Ppp6c, Ppp6r1, Ppp6r2, Ppp6r3, Pprc1, Ppt2, Pptc7, Ppwd1, Pqbp1, Pradc1, Prag1, Pramel12, Prc1, Prdm1, Prdm10, Prdm16, Prdm4, Prdx1, Prdx2, Prdx3, Prdx4, Prdx5,
Prdx6, Preb, Prelid2, Prep, Prex1, Prex2, Prf1, Prickle3, Prim1, Primpol, Prkaa2, Prkab1, Prkaca, Prkacb, Prkag2, Prkar1a, Prkar2a, Prkca, Prkcb, Prkcd, Prkce, Prkch, Prkcq, Prkcsh, Prkd2,
Prkd3, Prkdc, Prkx, Prlr, Prmt1, Prmt2ip, Prmt6, Prmt7, Prnp, Prob1, Proc, Prodh, Pros1, Proser1, Prox1, Proz, Prpf18, Prpf19, Prpf31, Prpf38b, Prpf39, Prpf40a, Prpf4b, Prpf6, Prpf8,
Prps1, Prps1l3, Prps2, Prpsap2, Prr11, Prr12, Prr14, Prr14l, Prr18, Prr36, Prr5, Prrc1, Prrc2a, Prrc2b, Prrc2c, Prrg4, Prrt1, Prss23, Prtg, Prune2, Prxl2c, Psap, Psd3, Psd4, Psen1,
Psen2, Psip1, Pskh1, Psma1, Psma2, Psmb1, Psmb2, Psmb4, Psmb5, Psmb6, Psmb8, Psmb9, Psmc1, Psmc2, Psmc3, Psmc4, Psmc5, Psmc6, Psmd1, Psmd10, Psmd12, Psmd2, Psmd3, Psmd5, Psmd6,
Psmd8, Psme2b, Psme3, Psme3ip1, Psme4, Psmf1, Pspc1, Pstpip2, Ptafr, Ptar1, Ptbp1, Ptbp2, Ptbp3, Ptcd1, Ptcd2, Ptcd3, Ptch1, Ptchd1, Ptdss1, Ptdss2, Pten, Pter, Ptger2, Ptger4, Ptgfrn,
Ptgr2, Ptgr3, Ptk2, Ptk2b, Ptn, Ptp4a2, Ptp4a3, Ptpn1, Ptpn11, Ptpn12, Ptpn2, Ptpn22, Ptpn23, Ptpn3, Ptpn4, Ptpn6, Ptpn7, Ptpn9, Ptpra, Ptprb, Ptprc, Ptprcap, Ptprd, Ptprf, Ptprg,
Ptprj, Ptprk, Ptpro, Ptpru, Ptprz1, Ptrh2, Pttg1ip, Puf60, Pum1, Pum2, Pura, Purb, Pus1, Pus3, Pvr, Pwp1, Pwwp2a, Pxdn, Pxmp2, Pxmp4, Pxn, Pycr3, Pygb, Pygl, Pygo1,
Pygo2, Pym1, Pzp2, Qars1, Qdpr, Qki, Qng1, Qrich1, Qser1, Qsox1, Qtrt1, R3hcc1l, R3hdm1, R3hdm2, R3hdm4, Rab10, Rab11a, Rab11b, Rab11fip1, Rab11fip2, Rab11fip4, Rab11fip5, Rab12, Rab14, Rab18,
Rab1a, Rab1b, Rab22a, Rab23, Rab24, Rab27a, Rab2a, Rab2b, Rab31, Rab33b, Rab34, Rab35, Rab39a, Rab3a, Rab3d, Rab3gap1, Rab3gap2, Rab3il1, Rab3ip, Rab40c, Rab43, Rab5b, Rab5if, Rab6a, Rab7,
Rab7b, Rab8a, Rab8b, Rabac1, Rabep1, Rabepk, Rabgap1, Rabgap1l, Rabgef1, Rabggta, Rabggtb, Rabif, Rac1, Rac2, Rad1, Rad18, Rad21, Rad51c, Rad51d, Rad54l2, Rae1, Raf1, Rai1, Rala, Ralb,
Ralgapa1, Ralgapa2, Ralgapb, Ralgps1, Ralgps2, Raly, Ramac, Ramp2, Ranbp10, Ranbp2, Ranbp6, Ranbp9, Rangap1, Rap1b, Rap1gds1, Rapgef1, Rapgef2, Rapgef4, Rapgef5, Rapgef6, Raph1, Rara, Rarb, Rarg, Rars1,
Rasa1, Rasa2, Rasa3, Rasa4, Rasal3, Rasd1, Rasgef1b, Rasgrf2, Rasgrp1, Rasgrp3, Rasl10b, Rassf2, Rassf3, Rassf4, Rassf5, Rassf7, Raver1, Rb1, Rb1cc1, Rbbp4, Rbbp5, Rbbp6, Rbbp7, Rbbp8, Rbck1,
Rbfa, Rbfox2, Rbfox3, Rbl1, Rbl2, Rbm10, Rbm12, Rbm12b1, Rbm12b2, Rbm14, Rbm22, Rbm25, Rbm26, Rbm27, Rbm28, Rbm3, Rbm33, Rbm38, Rbm39, Rbm4, Rbm41, Rbm45, Rbm47, Rbm48, Rbm4b,
Rbm5, Rbm6, Rbm7, Rbms1, Rbmxl1, Rbp4, Rbpj, Rbpms2, Rbsn, Rc3h1, Rc3h2, Rcan1, Rcan3, Rcbtb1, Rcbtb2, Rcc2, Rcor1, Rdh10, Rdh11, Rdh16f1, Rdh5, Rdx, Reck, Recql, Reep1,
Reep3, Reep4, Reep5, Reep6, Rel, Rela, Relch, Rell1, Reln, Repin1, Reps2, Rere, Resf1, Rest, Retreg1, Retreg2, Retreg3, Retsat, Rev1, Rev3l, Rexo4, Rfc1, Rfc2, Rfc3, Rfc4,
Rfesd, Rffl, Rfk, Rft1, Rftn1, Rfwd3, Rfx1, Rfx3, Rfx4, Rfx5, Rfx7, Rfxap, Rgl1, Rgl2, Rgmb, Rgn, Rgp1, Rgs12, Rgs16, Rgs19, Rgs3, Rgs4, Rgs7bp, Rhbdd1, Rhbdd2,
Rhbdf2, Rhbdl3, Rheb, Rhno1, Rhob, Rhobtb1, Rhobtb3, Rhof, Rhog, Rhoq, Rhot1, Rhot2, Rhpn2, Ribc1, Ric1, Ric8a, Ric8b, Rictor, Rif1, Rigi, Rimoc1, Rin2, Rin3, Rinl, Rint1,
Riok1, Riok2, Riok3, Riox1, Ripk1, Ripk2, Ripor2, Rlf, Rlim, Rmdn1, Rmnd5a, Rmp24, Rnase4, Rnasek, Rnasel, Rnf10, Rnf103, Rnf111, Rnf113a2, Rnf114, Rnf121, Rnf123, Rnf125, Rnf126, Rnf128,
Rnf138, Rnf139, Rnf14, Rnf144a, Rnf146, Rnf149, Rnf150, Rnf152, Rnf167, Rnf168, Rnf169, Rnf180, Rnf185, Rnf19a, Rnf19b, Rnf2, Rnf20, Rnf213, Rnf214, Rnf216, Rnf217, Rnf24, Rnf25, Rnf31, Rnf38,
Rnf39, Rnf4, Rnf40, Rnf41, Rnf43, Rnf44, Rnf5, Rnf7, Rnf8, Rnft1, Rnh1, Rnmt, Rnpepl1, Ro60, Robo2, Rock1, Rock2, Ror1, Rora, Rp2, Rp9, Rpa1, Rpa3, Rpain, Rpap1,
Rpap2, Rpf1, Rpgrip1, Rph3al, Rpl22, Rpl3, Rpl35rt, Rpl41, Rpl7a, Rpl8, Rpn1, Rpn2, Rprd1b, Rprd2, Rps11, Rps15a, Rps19bp1, Rps2, Rps27l, Rps3, Rps6ka3, Rps6kb1, Rps6kb2, Rps6kc1, Rptor,
Rpusd3, Rpusd4, Rraga, Rragc, Rragd, Rras, Rras2, Rreb1, Rrm1, Rrm2, Rrn3, Rrp1, Rrp1b, Rrp36, Rrs1, Rsad1, Rsad2, Rsbn1, Rsbn1l, Rsf1, Rsl1d1, Rslcan18, Rspry1, Rsrp1, Rsu1,
Rtca, Rtcb, Rtf1, Rtf2, Rtkn, Rtl6, Rtn1, Rtn3, Rtn4, Rtn4ip1, Rtn4rl1, Rtp3, Rubcn, Rufy1, Rufy2, Rufy3, Rundc1, Rundc3b, Runx1, Runx2, Runx3, Rusc2, Rusf1, Rwdd4a, Rxra,
Rxrb, Ryk, Ryr2, S100a11, S100a13, S100a9, S100pbp, S1pr1, S1pr2, S2bpcox16, Saa2, Saa4, Sack1d, Sacm1l, Sacs, Sall1, Sall2, Samd4b, Samd8, Samd9l, Samhd1, Samm50, Samsn1, Samtor, Sanbr,
Sap130, Sap30, Sar1a, Sar1b, Sardh, Sarnp, Sars1, Sash1, Sash3, Satb1, Sav1, Sbds, Sbf1, Sbf2, Sbk1, Sbno1, Sbno2, Sc5d, Scaf1, Scaf11, Scaf4, Scaf8, Scamp2, Scamp3, Scamp5,
Scaper, Scarb1, Scarb2, Scd1, Scd2, Scfd1, Scfd2, Scg2, Scimp, Scn2a, Scn2b, Scn8a, Scn9a, Scp2, Scrib, Scrn3, Scrt1, Scyl1, Scyl2, Scyl3, Sdad1, Sdc1, Sdc2, Sdc3, Sdcbp,
Sdf4, Sdha, Sdhaf2, Sdhaf3, Sdhaf4, Sdhc, Sdhd, Sdr42e1, Sds, Sec13, Sec14l1, Sec14l4, Sec16a, Sec16b, Sec22b, Sec23a, Sec23b, Sec23ip, Sec24a, Sec24b, Sec24c, Sec24d, Sec31a, Sec61a1, Sec62,
Sec63, Secisbp2, Secisbp2l, Seh1l, Sel1l, Sel1l3, Selenbp1, Selenbp2, Selenoi, Selenop, Selenos, Selenot, Sell, Selplg, Sema4b, Sema4c, Sema4d, Sema4f, Sema4g, Sema6a, Sema6d, Sema7a, Senp1, Senp3, Senp5,
Senp6, Senp7, Sephs1, Sephs2, Sepsecs, Sept2, Septin1, Septin10, Septin11, Septin2, Septin6, Septin7, Septin9, Serbp1, Serf2, Serinc1, Serinc3, Serinc5, Serp1, Serpina10, Serpina11, Serpina1a, Serpina1b, Serpina3g, Serpina3k,
Serpina3m, Serpina6, Serpinb6a, Serpinb6b, Serpinb9, Serpinc1, Serpind1, Serpine1, Serpinf1, Serpinf2, Serping1, Sertad1, Sertad2, Sertad3, Sertad4, Sesn1, Sesn3, Sestd1, Setbp1, Setd1a, Setd1b, Setd2, Setd4, Setd5, Setd7,
Setdb1, Setx, Sez6, Sez6l2, Sf1, Sf3a1, Sf3a3, Sf3b1, Sf3b2, Sf3b3, Sf3b4, Sfi1, Sfmbt1, Sfpq, Sfrp1, Sfswap, Sft2d2, Sft2d3, Sfxn3, Sfxn5, Sgip1, Sgk1, Sgk3, Sgms1, Sgms2,
Sgo1, Sgo2a, Sgpl1, Sgpp1, Sgta, Sgtb, Sh2b1, Sh2b3, Sh2d2a, Sh2d3c, Sh3bgrl, Sh3bgrl3, Sh3bp2, Sh3gl1, Sh3gl3, Sh3glb1, Sh3glb2, Sh3kbp1, Sh3pxd2a, Sh3pxd2b, Sh3rf1, Shank1, Shank3, Shc1, Shcbp1,
Shisa5, Shisa6, Shld2, Shmt2, Shoc2, Shprh, Shq1, Shroom2, Shroom3, Shtn1, Siae, Sidt2, Sigirr, Siglec1, Sigmar1, Sik1, Sik2, Sik3, Sike1, Sil1, Simc1, Sin3a, Sin3b, Sipa1, Sipa1l1,
Sipa1l3, Siral2, Sirpa, Sirt1, Sirt2, Sirt7, Ska2, Ski, Skic2, Skida1, Skil, Skp1, Skp2, Sla, Slain1, Slain2, Slamf1, Slamf6, Slamf7, Slc10a1, Slc10a3, Slc10a6, Slc10a7, Slc11a2, Slc12a2,
Slc12a4, Slc12a6, Slc12a9, Slc13a3, Slc15a2, Slc15a3, Slc15a4, Slc16a10, Slc16a12, Slc16a13, Slc16a2, Slc16a3, Slc16a5, Slc16a6, Slc16a7, Slc17a3, Slc17a4, Slc17a6, Slc17a7, Slc19a1, Slc19a2, Slc1a2, Slc1a3, Slc1a5, Slc20a1,
Slc22a1, Slc22a23, Slc22a7, Slc23a2, Slc25a1, Slc25a11, Slc25a12, Slc25a13, Slc25a15, Slc25a16, Slc25a17, Slc25a18, Slc25a20, Slc25a22, Slc25a23, Slc25a24, Slc25a25, Slc25a3, Slc25a30, Slc25a32, Slc25a36, Slc25a37, Slc25a39, Slc25a4, Slc25a40,
Slc25a42, Slc25a44, Slc25a45, Slc25a46, Slc25a47, Slc25a51, Slc26a1, Slc26a2, Slc26a6, Slc27a1, Slc27a2, Slc27a5, Slc29a1, Slc29a3, Slc2a1, Slc2a2, Slc2a3, Slc2a5, Slc2a6, Slc30a1, Slc30a4, Slc30a5, Slc30a6, Slc30a7, Slc30a9,
Slc31a1, Slc31a2, Slc33a1, Slc35a1, Slc35a2, Slc35a3, Slc35a4, Slc35a5, Slc35b2, Slc35b3, Slc35b4, Slc35c1, Slc35d1, Slc35d2, Slc35d3, Slc35e1, Slc35e2, Slc35f2, Slc35f5, Slc35f6, Slc35g1, Slc36a1, Slc37a2, Slc37a3, Slc37a4,
Slc38a1, Slc38a10, Slc38a12, Slc38a2, Slc38a3, Slc38a4, Slc38a6, Slc38a9, Slc39a12, Slc39a14, Slc39a3, Slc39a7, Slc39a9, Slc3a1, Slc3a2, Slc40a1, Slc41a1, Slc41a2, Slc43a2, Slc43a3, Slc44a1, Slc44a2, Slc45a3, Slc45a4, Slc46a3,
Slc48a1, Slc49a4, Slc4a10, Slc4a2, Slc4a4, Slc4a7, Slc50a1, Slc5a3, Slc61a1, Slc66a1, Slc66a2, Slc67a1, Slc6a1, Slc6a13, Slc6a17, Slc6a6, Slc6a8, Slc6a9, Slc71a2, Slc72a1, Slc75a1, Slc7a1, Slc7a2, Slc7a5, Slc7a6,
Slc7a8, Slc8a2, Slc8b1, Slc9a1, Slc9a6, Slc9a8, Slco1a1, Slco1a4, Slco1b2, Slco2a1, Slco2b1, Slco3a1, Slco4a1, Slf1, Slf2, Slfn1, Slfn5, Slitrk3, Slitrk4, Slitrk5, Slk, Slmap, Slu7, Slx9, Smad1,
Smad2, Smad3, Smad4, Smad5, Smad7, Smad9, Smagp, Smap1, Smap2, Smarca2, Smarca4, Smarca5, Smarcad1, Smarcal1, Smarcb1, Smarcc1, Smarcc2, Smarcd1, Smarcd2, Smarce1, Smc2, Smc3, Smc4, Smc5, Smc6,
Smchd1, Smcr8, Smg1, Smg5, Smg6, Smg7, Smg8, Smim10l1, Smim12, Smim13, Smim15, Smim33, Smim7, Smim8, Smlr1, Smoc1, Smpd2, Smpd3, Smpd4, Smpdl3a, Smu1, Smug1, Smurf2, Smyd2, Smyd5,
Snai2, Snap23, Snap29, Snap91, Snapc2, Snd1, Snn, Snph, Snrnp200, Snrnp48, Snrnp70, Snrpb, Sntb1, Snw1, Snx1, Snx10, Snx11, Snx12, Snx13, Snx14, Snx15, Snx16, Snx17, Snx18, Snx19,
Snx2, Snx20, Snx24, Snx25, Snx27, Snx29, Snx3, Snx30, Snx33, Snx4, Snx5, Snx9, Soat1, Socs1, Socs2, Socs3, Socs4, Socs5, Socs6, Sod1, Sod2, Son, Sorbs2, Sord, Sorl1,
Sort1, Sos1, Sos2, Sowaha, Sox11, Sox5, Sox6, Sp1, Sp100, Sp2, Sp3, Sp4, Spacdr, Spag7, Spag9, Sparcl1, Spast, Spata13, Spata2, Spata2l, Spata6, Spc25, Spcs2, Spcs3, Spdl1,
Specc1, Specc1l, Spef2, Speg, Spen, Spg11, Sphkap, Spidr, Spin1, Spin4, Spindoc, Spint2, Spn, Spns1, Spock2, Spon2, Spop, Sppl2a, Sppl3, Spred1, Spred2, Spry1, Spry4, Spryd3, Spryd4,
Spsb3, Sptan1, Sptbn1, Sptbn2, Sptlc1, Sptssa, Spty2d1, Sqle, Sqor, Sqstm1, Sra1, Srbd1, Srcap, Srd5a1, Srd5a3, Srebf1, Srebf2, Srek1, Srgap2, Srgap3, Sri, Srm, Srp14, Srp19, Srp68,
Srp72, Srpk1, Srpk2, Srpra, Srprb, Srr, Srrm1, Srrm2, Srrt, Srsf1, Srsf10, Srsf2, Srsf5, Srsf6, Srxn1, Ss18, Ss18l1, Ssb, Ssbp1, Ssbp2, Ssbp3, Ssh1, Ssh2, Ssh3, Ssr1,
Ssr2, Ssr3, Ssr4, Ssrp1, Ssu72, Ssx2ip, St13, St18, St3gal1, St3gal3, St3gal4, St3gal5, St3gal6, St6gal1, St6galnac6, St7l, St8sia1, St8sia3, St8sia4, Stab1, Stab2, Stag1, Stag2, Stag3, Stam,
Stam2, Stambp, Stap1, Stard10, Stard13, Stard3nl, Stard4, Stard8, Stard9, Stat2, Stat3, Stat4, Stat5a, Stat5b, Stat6, Stau1, Stbd1, Stc1, Steap2, Steap3, Steap4, Steep1, Stil, Stim1, Stim2,
Sting1, Stip1, Stk10, Stk11, Stk11ip, Stk16, Stk17b, Stk24, Stk25, Stk26, Stk35, Stk38, Stk38l, Stk39, Stk4, Stk40, Stmn3, Stom, Stox2, Stra6, Stra6l, Strada, Stradb, Strap, Strbp,
Strip1, Strn, Strn3, Strn4, Stt3a, Stt3b, Stx11, Stx12, Stx16, Stx17, Stx1b, Stx3, Stx5a, Stx6, Stx7, Stx8, Stxbp1, Stxbp2, Stxbp3, Stxbp5, Stxbp5l, Sub1, Sucla2, Suclg2, Sucnr1,
Suco, Sufu, Sugct, Sugp1, Sugt1, Sult2a8, Sumf2, Sun1, Sun2, Suox, Supt16, Supt20, Supt5, Supt6, Supt7l, Surf1, Surf4, Susd4, Susd6, Suv39h1, Suv39h2, Suz12, Sv2a, Sv2b, Sv2c,
Svil, Swap70, Swt1, Syap1, Sybu, Syde2, Sympk, Syn1, Syn2, Syncrip, Syne1, Syne2, Syne3, Syngr1, Syngr3, Synj1, Synrg, Syp, Sypl1, Syt1, Syt11, Syt16, Syt3, Syt5, Syvn1,
Szrd1, Szt2, Tab2, Tab3, Tacc2, Tacc3, Taco1, Tada1, Tada2a, Tada3, Taf1, Taf10, Taf15, Taf2, Taf3, Taf4, Taf4b, Taf5, Taf5l, Taf6, Taf7, Taf8, Tagap, Tagln2, Tagln3,
Tanc1, Tanc2, Tank, Taok1, Taok2, Taok3, Tap1, Tap2, Tapbp, Tarbp2, Tardbp, Tars1, Tars2, Tars3, Tasl, Tasl2, Tasor, Tasor2, Tat, Tatdn2, Tax1bp1, Tbc1d1, Tbc1d10a, Tbc1d10b, Tbc1d10c,
Tbc1d13, Tbc1d14, Tbc1d15, Tbc1d16, Tbc1d17, Tbc1d20, Tbc1d23, Tbc1d24, Tbc1d25, Tbc1d2b, Tbc1d30, Tbc1d31, Tbc1d4, Tbc1d5, Tbc1d7, Tbc1d9b, Tbcd, Tbce, Tbcel, Tbck, Tbk1, Tbkbp1, Tbl1x, Tbl1xr1, Tbl2,
Tbl3, Tbp, Tbpl1, Tbrg4, Tbx20, Tbx21, Tbx3, Tbxas1, Tcaim, Tceal3, Tceal6, Tceanc, Tceanc2, Tcerg1, Tcf12, Tcf20, Tcf25, Tcf3, Tcf4, Tcf7, Tcf7l1, Tcf7l2, Tchp, Tcirg1, Tcn2,
Tcp1, Tcp11l2, Tcta, Tdo2, Tdp2, Tdrd7, Tead1, Tecr, Tef, Tek, Tent2, Tent4b, Tent5a, Tent5c, Tep1, Tes, Tesk1, Tet1, Tet2, Tet3, Tex10, Tex15, Tex2, Tex261, Tex30,
Tfam, Tfb1m, Tfcp2, Tfdp1, Tfdp2, Tfe3, Tfg, Tfip11, Tfr2, Tfrc, Tg, Tgds, Tgfb1, Tgfbr1, Tgfbr2, Tgfbr3, Tgfbrap1, Tgif1, Tgif2, Tgm2, Tgoln1, Tgs1, Thada, Thap2, Thap4,
Thbd, Themis, Themis2, Thg1l, Thoc1, Thoc2, Thop1, Thrap3, Thrsp, Thtpa, Thumpd1, Thumpd3, Thy1, Tia1, Tial1, Tiam1, Ticrr, Tigd2, Timd2, Timm10b, Timm13, Timm44, Timm50, Timm8b, Tinagl1,
Tiparp, Tipin, Tirap, Tjap1, Tjp1, Tk1, Tkfc, Tkt, Tlcd3a, Tlcd4, Tle4, Tle5, Tlk1, Tln1, Tln2, Tlnrd1, Tlr1, Tlr12, Tlr13, Tlr3, Tlr4, Tlr7, Tlr8, Tm2d2, Tm2d3,
Tm6sf1, Tm6sf2, Tm7sf2, Tm9sf1, Tm9sf2, Tm9sf3, Tm9sf4, Tmbim1, Tmbim4, Tmbim6, Tmc6, Tmc7, Tmc8, Tmcc1, Tmcc2, Tmco1, Tmco6, Tmed3, Tmed4, Tmed5, Tmed7, Tmed8, Tmed9, Tmem101, Tmem106a,
Tmem106b, Tmem11, Tmem123, Tmem126b, Tmem127, Tmem129, Tmem131, Tmem131l, Tmem132a, Tmem135, Tmem143, Tmem147, Tmem150a, Tmem151a, Tmem154, Tmem156, Tmem161b, Tmem163, Tmem164, Tmem165, Tmem167, Tmem167b, Tmem168, Tmem170, Tmem170b,
Tmem175, Tmem176b, Tmem178b, Tmem179b, Tmem183a, Tmem184c, Tmem185b, Tmem186, Tmem192, Tmem201, Tmem209, Tmem214, Tmem216, Tmem219, Tmem222, Tmem229b, Tmem237, Tmem243, Tmem245, Tmem248, Tmem256, Tmem258, Tmem260, Tmem263, Tmem268,
Tmem33, Tmem39a, Tmem41a, Tmem45a, Tmem53, Tmem59, Tmem60, Tmem64, Tmem65, Tmem68, Tmem69, Tmem71, Tmem86b, Tmem87a, Tmem87b, Tmem9, Tmem94, Tmem9b, Tmf1, Tmod2, Tmpo, Tmprss2, Tmsb10, Tmsb4x, Tmt1a,
Tmt1b, Tmtc3, Tmub2, Tmx1, Tmx2, Tmx3, Tmx4, Tnc, Tnf, Tnfaip1, Tnfaip3, Tnfaip8, Tnfaip8l2, Tnfrsf10b, Tnfrsf11a, Tnfrsf18, Tnfrsf1a, Tnfrsf1b, Tnfrsf21, Tnfrsf26, Tnfrsf4, Tnfrsf9, Tnfsf11, Tnfsf8, Tnfsf9,
Tnik, Tnip1, Tnk2, Tnks, Tnks2, Tnpo1, Tnpo2, Tnpo3, Tnrc18, Tnrc6a, Tnrc6b, Tnrc6c, Tns1, Tns2, Tns3, Tob1, Tob2, Togaram1, Tollip, Tom1l2, Tomm22, Tomm6, Tomm70a, Tonsl, Top1,
Top2a, Top2b, Top3a, Top3b, Topbp1, Topors, Tor1a, Tor1aip1, Tor1aip2, Tor1b, Tor3a, Tox, Tox4, Tpcn1, Tpcn2, Tpd52, Tpd52l2, Tpi1, Tpk1, Tpm3-rs7, Tpm4, Tpmt, Tpp1, Tpp2, Tppp3,
Tpr, Tpra1, Tprg1l, Tprkb, Tprn, Tpst1, Tpst2, Tpx2, Tra2a, Trabd, Traf1, Traf3, Traf3ip2, Traf3ip3, Traf7, Trafd1, Trak2, Tram1, Tram2, Trap1, Trappc1, Trappc10, Trappc11, Trappc12, Trappc13,
Trappc2b, Trappc3, Trappc4, Trappc5, Trappc8, Trappc9, Trem2, Treml4, Treml6, Trerf1, Trex1, Trhde, Trib1, Trib2, Trim11, Trim12c, Trim2, Trim21, Trim23, Trim25, Trim26, Trim27, Trim28, Trim32, Trim33,
Trim34a, Trim35, Trim37, Trim39, Trim41, Trim44, Trim56, Trim59, Trim6, Trim68, Trim71, Trim8, Trio, Triobp, Trip10, Trip11, Trip12, Trip13, Trip4, Trmt1, Trmt10a, Trmt10c, Trmt1l, Trmt6, Trmu,
Trnt1, Troap, Trp53, Trp53bp1, Trp53bp2, Trp53i13, Trp53inp1, Trp53inp2, Trp53rkb, Trpc4ap, Trpm2, Trpm3, Trpm7, Trps1, Trrap, Tsc1, Tsc2, Tsc22d2, Tsc22d3, Tsen2, Tsen34, Tshz1, Tsn, Tsnax, Tspan14,
Tspan17, Tspan2, Tspan3, Tspan31, Tspan4, Tspan5, Tspan9, Tspo, Tspoap1, Tspyl1, Tspyl2, Tsr1, Tsr3, Tst, Ttc14, Ttc17, Ttc19, Ttc23, Ttc27, Ttc3, Ttc39a, Ttc39b, Ttc4, Ttc5, Ttc7b,
Ttc9c, Ttf2, Tti1, Tti2, Ttk, Ttll12, Ttll4, Ttpa, Ttpal, Ttr, Ttyh2, Ttyh3, Tuba1a, Tuba4a, Tubb4a, Tubb5, Tubd1, Tube1, Tubg1, Tubgcp3, Tubgcp5, Tulp4, Tusc2, Tut1, Tut4,
Tut7, Twf1, Twf2, Txlna, Txn2, Txndc11, Txndc12, Txndc15, Txndc16, Txndc5, Txndc9, Txnip, Txnl4a, Txnrd1, Txnrd2, Txnrd3, Tyk2, Tyms, Tyrobp, Tysnd1, U2surp, Uba1, Uba2, Uba3, Uba6,
Ubac1, Ubac2, Ubald1, Ubap1, Ubap2, Ubap2l, Ubash3a, Ubash3b, Ubc, Ube2a, Ube2b, Ube2c, Ube2d3, Ube2g1, Ube2g2, Ube2k, Ube2l3, Ube2l6, Ube2m, Ube2o, Ube2q1, Ube2q2, Ube2r2, Ube2v2, Ube2w,
Ube3a, Ube3b, Ube3c, Ube4a, Ube4b, Ubfd1, Ubl3, Ubl4a, Ubn1, Ubn2, Ubox5, Ubp1, Ubqln1, Ubqln2, Ubqln4, Ubr1, Ubr2, Ubr3, Ubr4, Ubr5, Ubr7, Ubtd1, Ubtd2, Ubtf, Ubxn1,
Ubxn4, Ubxn7, Ubxn8, Uchl5, Uck2, Ucp2, Ufd1, Ufl1, Ufsp2, Ugcg, Ugdh, Uggt1, Uggt2, Ugp2, Ugt1a1, Ugt1a5, Ugt1a6b, Ugt1a7c, Ugt2a3, Ugt2b34, Ugt2b35, Ugt2b36, Ugt3a1, Uhmk1, Uhrf1,
Uhrf2, Uimc1, Ulbp1, Ulk1, Ulk2, Ulk3, Unc119b, Unc13a, Unc13c, Unc13d, Unc45a, Unc50, Unc5c, Unc5cl, Unc80, Unc93b1, Unk, Uox, Upb1, Upf1, Upf2, Uprt, Uqcc1, Uqcrc1, Uqcrc2,
Urah, Urb2, Urgcp, Uri1, Urm1, Uroc1, Usf2, Usf3, Ush1g, Uso1, Usp10, Usp11, Usp14, Usp15, Usp18, Usp19, Usp2, Usp21, Usp22, Usp24, Usp25, Usp3, Usp31, Usp32, Usp33,
Usp34, Usp36, Usp38, Usp39, Usp4, Usp42, Usp45, Usp46, Usp47, Usp48, Usp49, Usp5, Usp53, Usp54, Usp6nl, Usp7, Usp8, Usp9x, Uspl1, Ust, Utp14b, Utp15, Utp18, Utp20, Utp25,
Utp6, Utrn, Uty, Vac14, Vamp1, Vamp3, Vamp8, Vapa, Vasp, Vav1, Vav3, Vbp1, Vcam1, Vcan, Vcf1, Vcl, Vcpip1, Vcpkmt, Vdac1, Vdac2, Vegfa, Vegfc, Vezf1, Vezt, Vgll4,
Vhl, Vim, Vipr1, Virma, Vkorc1, Vkorc1l1, Vldlr, Vma22, Vmac, Vmp1, Vnn1, Vps11, Vps13a, Vps13b, Vps13c, Vps13d, Vps16, Vps18, Vps25, Vps26a, Vps26b, Vps26c, Vps28, Vps35, Vps35l,
Vps37a, Vps37c, Vps39, Vps4a, Vps4b, Vps50, Vps51, Vps52, Vps53, Vps54, Vrk1, Vrk3, Vsig4, Vsir, Vsnl1, Vstm5, Vta1, Vti1b, Vtn, Vwa5a, Vwa8, Vwce, Vxn, Wac, Wapl,
Wars1, Wasf1, Wasf2, Washc2, Washc3, Washc5, Wasl, Wbp11, Wbp1l, Wbp2, Wbp4, Wdfy3, Wdfy4, Wdr1, Wdr11, Wdr18, Wdr20, Wdr26, Wdr3, Wdr33, Wdr35, Wdr37, Wdr41, Wdr43, Wdr44,
Wdr45b, Wdr48, Wdr5, Wdr59, Wdr5b, Wdr6, Wdr7, Wdr70, Wdr73, Wdr76, Wdr77, Wdr81, Wdr82, Wdr91, Wdtc1, Wee1, Wfs1, Whrn, Wipf1, Wipf3, Wipi1, Wipi2, Wiz, Wnk1, Wnk3,
Wnt9a, Wrn, Wrnip1, Wsb1, Wtap, Wtip, Wwc1, Wwp2, Wwtr1, Xab2, Xdh, Xiap, Xkr6, Xkr8, Xkr9, Xpnpep1, Xpnpep2, Xpnpep3, Xpo1, Xpo4, Xpo5, Xpo6, Xpo7, Xpot, Xpr1,
Xrcc2, Xrcc5, Xrcc6, Xrn1, Xrn2, Xtbd1, Xylb, Xylt1, Xylt2, Yars1, Ybx1, Ybx2, Ybx3, Yeats2, Yeats4, Yes1, Yif1b, Yipf1, Yipf2, Yipf3, Yipf4, Yipf6, Ylpm1, Yme1l1, Yod1,
Ypel2, Ypel3, Ypel5, Yrdc, Ythdf1, Ythdf2, Ythdf3, Ywhab, Ywhae, Ywhag, Ywhah, Ywhaz, Yy1, Zap70, Zbed3, Zbed6, Zbp1, Zbtb1, Zbtb11, Zbtb16, Zbtb18, Zbtb20, Zbtb21, Zbtb22, Zbtb25,
Zbtb26, Zbtb3, Zbtb33, Zbtb34, Zbtb37, Zbtb38, Zbtb39, Zbtb4, Zbtb41, Zbtb44, Zbtb5, Zbtb7a, Zbtb7b, Zc3h10, Zc3h12d, Zc3h13, Zc3h14, Zc3h18, Zc3h4, Zc3h6, Zc3h7a, Zc3h7b, Zc3hav1, Zc3hav1l, Zcchc10,
Zcchc14, Zcchc2, Zcchc24, Zcchc3, Zcchc4, Zcchc7, Zcchc8, Zcchc9, Zcrb1, Zdhhc12, Zdhhc13, Zdhhc14, Zdhhc15, Zdhhc16, Zdhhc20, Zdhhc21, Zdhhc3, Zdhhc4, Zdhhc5, Zdhhc8, Zeb1, Zeb2, Zer1, Zfand3, Zfand4,
Zfand5, Zfc3h1, Zfhx2, Zfhx3, Zfhx4, Zfp1, Zfp106, Zfp110, Zfp12, Zfp141, Zfp143, Zfp146, Zfp148, Zfp160, Zfp169, Zfp180, Zfp202, Zfp207, Zfp212, Zfp217, Zfp219, Zfp24, Zfp248, Zfp26, Zfp260,
Zfp263, Zfp266, Zfp267, Zfp275, Zfp276, Zfp280b, Zfp280c, Zfp280d, Zfp281, Zfp282, Zfp292, Zfp318, Zfp322a, Zfp329, Zfp335, Zfp354c, Zfp358, Zfp36, Zfp362, Zfp365, Zfp367, Zfp36l1, Zfp384, Zfp385b, Zfp407,
Zfp41, Zfp414, Zfp426, Zfp429, Zfp442, Zfp445, Zfp446, Zfp449, Zfp451, Zfp455, Zfp456, Zfp462, Zfp473, Zfp507, Zfp51, Zfp512, Zfp512b, Zfp513, Zfp516, Zfp518a, Zfp52, Zfp524, Zfp54, Zfp560, Zfp568,
Zfp579, Zfp592, Zfp599, Zfp60, Zfp608, Zfp609, Zfp617, Zfp618, Zfp62, Zfp622, Zfp629, Zfp638, Zfp641, Zfp644, Zfp652, Zfp654, Zfp655, Zfp664, Zfp68, Zfp687, Zfp689, Zfp69, Zfp691, Zfp696, Zfp697,
Zfp7, Zfp704, Zfp709, Zfp710, Zfp712, Zfp715, Zfp719, Zfp729a, Zfp738, Zfp740, Zfp747l1, Zfp748, Zfp750, Zfp758, Zfp760, Zfp763, Zfp768, Zfp770, Zfp772, Zfp777, Zfp800, Zfp809, Zfp81, Zfp810, Zfp820,
Zfp827, Zfp830, Zfp831, Zfp839, Zfp85, Zfp865, Zfp866, Zfp867, Zfp871, Zfp9, Zfp91, Zfp931, Zfp933, Zfp934, Zfp937, Zfp940, Zfp942, Zfp949, Zfp952, Zfp955b, Zfp958, Zfp961, Zfpl1, Zfpm1, Zfpm2,
Zfr, Zftraf1, Zfx, Zfyve16, Zfyve21, Zfyve26, Zfyve27, Zfyve9, Zhx1, Zhx3, Zic2, Zic3, Zik1, Zim1, Zkscan1, Zkscan2, Zkscan3, Zkscan5, Zkscan6, Zkscan7, Zkscan8, Zmat1, Zmat3, Zmiz1, Zmiz2,
Zmym1, Zmym2, Zmym3, Zmym4, Zmym5, Zmynd11, Zmynd8, Znfx1, Znhit1, Znrf2, Znrf3, Zranb1, Zranb2, Zranb3, Zrsr2, Zscan26, Zscan29, Zswim1, Zswim4, Zswim5, Zswim8, Zup1, Zxdc, Zyg11b, Zyx,
Zzef1, Zzz3

Targets supported by HITS-CLIP, qCLASH (16):
- Thbs1 (thrombospondin 1)
- Tmem38b (transmembrane protein 38B)
- Mex3a (mex3 RNA binding family member A)
- Ftl1 (ferritin light polypeptide 1)
- Rad23b (RAD23 homolog B, nucleotide excision repair protein)
- Lrwd1 (leucine-rich repeats and WD repeat domain containing 1)
- mt-Co1 (cytochrome c oxidase I, mitochondrial)
- Arrb1 (arrestin, beta 1)
- Anp32e (acidic nuclear phosphoprotein 32 family member E)
- mt-Nd4 (NADH dehydrogenase 4, mitochondrial)
- Cenpa (centromere protein A)
- mt-Nd1 (NADH dehydrogenase 1, mitochondrial)
- Aven (apoptosis, caspase activation inhibitor)
- Fstl1 (follistatin-like 1)
- Bltp2 (bridge-like lipid transfer protein family member 2)
- Tmem120a (transmembrane protein 120A)

Targets supported by Luciferase Reporter Assay, Western Blot, qPCR (1):
- Mmp9 (matrix metallopeptidase 9)
